Gene set: Condensation of Prophase Chromosomes
Species: Homo sapiens
Database: Harmonizome dataset Reactome Pathways 2024
Link: https://reactome.org/PathwayBrowser/#/R-HSA-2299718
Set type: pathway
Association: protein-pathway associations from curated pathways
Measurement: association by literature curation

Genes (42):
- CCNB1 (cyclin B1)
- CDK1 (cyclin dependent kinase 1)
- H2AB1 (H2A.B variant histone 1)
- H2AC14 (H2A clustered histone 14)
- H2AC18 (H2A clustered histone 18)
- H2AC20 (H2A clustered histone 20)
- H2AC4 (H2A clustered histone 4)
- H2AC6 (H2A clustered histone 6)
- H2AC7 (H2A clustered histone 7)
- H2AJ (H2A.J histone)
- H2AX (H2A.X variant histone)
- H2AZ2 (H2A.Z variant histone 2)
- H2BC1 (H2B clustered histone 1)
- H2BC11 (H2B clustered histone 11)
- H2BC12 (H2B clustered histone 12)
- H2BC12L (H2B clustered histone 12 like)
- H2BC13 (H2B clustered histone 13)
- H2BC14 (H2B clustered histone 14)
- H2BC15 (H2B clustered histone 15)
- H2BC17 (H2B clustered histone 17)
- H2BC21 (H2B clustered histone 21)
- H2BC26 (H2B clustered histone 26)
- H2BC3 (H2B clustered histone 3)
- H2BC4 (H2B clustered histone 4)
- H2BC5 (H2B clustered histone 5)
- H2BC9 (H2B clustered histone 9)
- H3-3A (H3.3 histone A)
- H3-4 (H3.4 histone, cluster member)
- H3C15 (H3 clustered histone 15)
- H3C8 (H3 clustered histone 8)
- H4C1 (H4 clustered histone 1)
- KMT5A (lysine methyltransferase 5A)
- MCPH1 (microcephalin 1)
- NCAPD3 (non-SMC condensin II complex subunit D3)
- NCAPG2 (non-SMC condensin II complex subunit G2)
- NCAPH2 (non-SMC condensin II complex subunit H2)
- PHF8 (PHD finger protein 8)
- PLK1 (polo like kinase 1)
- RB1 (RB transcriptional corepressor 1)
- SET (SET nuclear proto-oncogene)
- SMC2 (structural maintenance of chromosomes 2)
- SMC4 (structural maintenance of chromosomes 4)
